# Slc7a2

Organism: Mus musculus
Source: miEAA, miRTarBase mature

microRNAs (18):
- mmu-miR-3064-5p
- mmu-miR-488-5p
- mmu-miR-509-5p
- mmu-miR-466f-3p
- mmu-miR-466q
- mmu-miR-669c-3p
- mmu-miR-467f
- mmu-miR-3085-3p
- mmu-miR-3470a
- mmu-miR-17-5p
- mmu-miR-5133
- mmu-miR-129-2-3p
- mmu-miR-3110-3p
- mmu-miR-28b
- mmu-miR-28c
- mmu-miR-340-5p
- mmu-miR-129-1-3p
- mmu-miR-1896
